GO term: protein localization to vacuole
Species: Rattus norvegicus
Database: Gene Ontology annotations
Description: A process in which a protein is transported to, or maintained at, a location in a vacuole.
Identifier: GO:0072665
Synonyms: protein localisation to vacuole
Parent terms: is a protein localization to organelle
Child terms with annotated genes: protein targeting to vacuole (40); protein transport to vacuole involved in ubiquitin-dependent protein catabolic process via the multivesicular body sorting pathway (6); protein localization to lysosome (42); protein localization to vacuolar membrane (1)
Aspect: biological process
Evidence codes: ISO sequence orthology

Genes annotated directly (2):
- Gbp1 (guanylate binding protein 1): involved in, ISO
- Umod (uromodulin): acts upstream of or within, ISO

Further genes annotated to more specific terms (61):
Ap3b1, Ap3d1, Ap4m1, Atp13a2, Cd81, Clu, Gcc2, Gga3, Glmp, Gnptab, Hgs, Hspa8, Igf2r, Irgm, Kics2, Kptn, Lamp2, Lamtor4, Lamtor5, Laptm5, Lhcgr, Lmbrd1, Lyset, M6pr, Mfsd1,
Mon1a, Mon1b, Nbr1, Ncoa4, Ndp, Nedd4, Pik3r4, Ptpn23, Rab7a, Rraga, Rragc, Rtn4, Scarb2, Sh3bp4, Sh3glb1, Smurf1, Snf8, Snx16, Sorl1, Sort1, Sqstm1, Stam, Szt2, Vps25, Vps28,
Vps36, Vps37b, Vps37c, Vps37d, Vps41, Vps4a, Vps53, Vps54, Vps8, Washc1, Zfyve16
